GO term: omega-hydroxyceramide transacylase activity
Species: Homo sapiens
Database: Gene Ontology annotations
Description: Catalysis of the reaction: an N-(omega-hydroxy-ultra-long chain fatty acyl)-sphingoid base + a (9Z,12Z)-octadecadienoyl-containing triacyl-sn-glycerol = an N-[omega-(9Z,12Z-octadecadienoyloxy)-O-ultra-long chain fatty acyl]-sphingoid base + a diacylglycerol.
Identifier: GO:0106341
Parent terms: is a acyltransferase activity, transferring groups other than amino-acyl groups
Aspect: molecular function
Evidence codes: IDA direct assay; IEA electronic annotation

Genes annotated directly (1):
- PNPLA1 (patatin like domain 1, omega-hydroxyceramide transacylase): enables, IDA PMID:28248318; IEA
